GRK5 (G protein-coupled receptor kinase 5)
Homo sapiens, KEA3, BioGRID 2021 library

Content: binding partners from BioGRID

Interacting proteins (173):
ABCF1, ABI3BP, ACIN1, ADRB2, AFF4, AGTR1, AKT2, ALYREF, ANKFY1, AP2A1, AP2A2, AP3B1, AP3D1, AP3M1, AP3M2, ARF1, ARF4, ATG16L1, AVPR1A, AVPR2, BAZ1A, BCLAF1, BCR, BMS1, C1QBP,
CABP1, CALM1, CALR, CAND2, CAV1, CDC37, CFL1, CKAP5, CLIC1, COPS2, COPS4, COPS7A, CTDP1, CUL4A, CUL4B, CWC22, DAXX, DCAF5, DDB1, DDB2, DDX21, DHX15, DHX30, DHX9, DLST,
DOCK4, EEF1A1, EEF2, EFTUD2, EIF2S3, EIF3A, EIF4A3, FAM120A, FMNL2, FRYL, FTSJ3, GEMIN4, GINS4, GLG1, GOT1L1, GRK5, GRK6, GRWD1, GYS1, HADHB, HDAC6, HNRNPU, HSP90AA1, HSP90AB1, HSPA4,
ILF3, JUP, KANK1, KANK2, KCMF1, KCTD5, KPNB1, LARP1, LRPPRC, LYAR, LYZ, MADD, MAEA, MAP4, MAP4K4, MAT2A, MMS19, MOV10, MRPS27, MRTO4, MTREX, MYBBP1A, MYCN, MYH10, MYH9,
MYO1C, MYO9B, NAF1, NAT10, NCBP1, NFIB, NOLC1, NR2F1, NUCLEOLIN, NXF1, OLA1, OTUD4, PIP, PIP4K2A, PNN, PNPLA6, PPFIBP1, PPIG, PPP2R2A, PPP6R3, PRKDC, PSMC1, PSMC2, PSMC6, PSMD11,
PSMD2, RAB11FIP5, RANBP9, RBMS1, RBX1, RCVRN, RHO, RPL3, RPL4, RUVBL1, SAP18, SIN3A, SKP1, SMARCA1, SNCA, SNCB, SNCG, SPATA31A7, SPIN1, SPIN3, SPTAN1, SPTBN1, SRPK1, SRRM1, SRRM2,
SRSF1, STK38, TAB1, TACR1, TBL2, TBXA2R, TCOF1, TIPE1, TOR4A, TUFM, U2SURP, UBE2O, UBTF, USP15, USP47, USP9X, WDR12, WDR82, XRCC5, YWHAB, YWHAG, YWHAQ, YWHAZ
